Organism: Xenopus laevis
Source: Gene Ontology annotations
Aspect: biological process
Evidence codes: IDA direct assay; IEA electronic annotation; IGI genetic interaction; IMP mutant phenotype; ISO sequence orthology

Genes annotated directly (13):
- wnt8b.S (Wnt family member 8B S homeolog): acts upstream of or within, IGI with fzd7.L PMID:10906785
- wnt8a.L (Wnt family member 8A L homeolog): acts upstream of or within, IDA PMID:12121999; IDA PMID:18945944; IMP (part of neural crest cell fate commitment) PMID:18997112; IDA PMID:19906850
- wnt6.S (Wnt family member 6 S homeolog): acts upstream of or within, IMP (part of heart looping; part of embryonic camera-type eye development; part of embryonic digestive tract development; part of cardiac muscle tissue development) PMID:18804460
- ctnnb1.L (catenin beta 1 L homeolog): acts upstream of or within, IMP (part of cardiac muscle tissue development) PMID:18804460
- wnt11b.L (wingless-type MMTV integration site family, member 11B L homeolog): acts upstream of or within, IMP PMID:18927149; IGI with wnt5a.S PMID:19747829
- fzd7.L (frizzled class receptor 7 L homeolog): acts upstream of or within, IGI with dvl2.L PMID:10906785
- gata6.L (GATA binding protein 6 L homeolog): acts upstream of or within, IMP (part of cardiac muscle tissue development) PMID:18804460
- gata4.S (GATA binding protein 4 S homeolog): acts upstream of or within, IMP (part of cardiac muscle tissue development) PMID:18804460
- ctnnb1.S (catenin beta 1 S homeolog): acts upstream of or within, IDA PMID:16854977
- wnt3a.S (Wnt family member 3A S homeolog): acts upstream of or within, IDA PMID:18945944; IEA
- frzb.S (frizzled related protein S homeolog): acts upstream of or within, IDA PMID:19906850
- dvl2.L (dishevelled segment polarity protein 2 L homeolog): acts upstream of or within, IGI with fzd7.L PMID:10906785; IGI with wnt8a.L PMID:8939601
- fzd4.S (frizzled class receptor 4 S homeolog): acts upstream of or within, ISO PMID:11044615

Genes annotated directly: acts upstream of or within, IEA (10):
- bcl9l.S (B cell CLL/lymphoma 9 like S homeolog)
- wnt3.L (Wnt family member 3 L homeolog)
- lrp5.L (LDL receptor related protein 5 L homeolog)
- adgra2.S (adhesion G protein-coupled receptor A2 S homeolog)
- bcl9.S (BCL9 transcription coactivator S homeolog)
- lrp6.L (LDL receptor related protein 6 L homeolog)
- bcl9l.L (B cell CLL/lymphoma 9 like L homeolog)
- wnt3a.L (Wnt family member 3A L homeolog)
- bcl9.L (BCL9 transcription coactivator L homeolog)
- adgra2.L (adhesion G protein-coupled receptor A2 L homeolog)

GO term: canonical Wnt signaling pathway
A type of Wnt signaling pathway in which Wnt binding to its receptor on the surface of a target cell results in the by propagation of the molecular signals via beta-catenin, and end with a change in transcription of target genes. In this pathway, the activated receptor signals via downstream effectors that result in the inhibition of beta-catenin phosphorylation, thereby preventing degradation of beta-catenin. Stabilized beta-catenin can then accumulate and travel to the nucleus to trigger changes in transcription of target genes.
Identifier: GO:0060070
Synonyms: canonical Wnt receptor signaling pathway; canonical Wnt-activated signaling pathway; Wnt receptor signaling pathway through beta-catenin; Wnt receptor signaling pathway via beta-catenin; Wnt receptor signalling pathway through beta-catenin
Parent terms: is a Wnt signaling pathway
